IN1426
Homo sapiens, DSigDB

Evidence: kinase inhibitor profiling, Roche panel

Targets (1):
- FLT3 (fms related receptor tyrosine kinase 3): Ki 5.01187 nM
